# acetyl-CoA metabolic process

Organism: Arabidopsis thaliana
Source: Gene Ontology annotations
Aspect: biological process
Evidence codes: IBA biological aspect of ancestor; IEA electronic annotation

The chemical reactions and pathways involving acetyl-CoA, a derivative of coenzyme A in which the sulfhydryl group is acetylated; it is a metabolite derived from several pathways (e.g. glycolysis, fatty acid oxidation, amino-acid catabolism) and is further metabolized by the tricarboxylic acid cycle. It is a key intermediate in lipid and terpenoid biosynthesis.

Genes annotated directly (1):
- HMGS (hydroxymethylglutaryl-CoA synthase / HMG-CoA synthase / 3-hydroxy-3-methylglutaryl coenzyme A synthase): involved in, IEA; IBA

Further genes annotated to more specific terms (24):
- IAR4 (thiamine diphosphate-binding fold (THDP-binding) superfamily protein)
- MVD1 (mevalonate diphosphate decarboxylase 1)
- PDH-E1 BETA (pyruvate dehydrogenase E1 beta)
- ACS (acetyl-CoA synthetase)
- ACLB-2 (ATP citrate lyase subunit B 2)
- ACLA-3 (ATP-citrate lyase A-3)
- AT3G13930 (Dihydrolipoamide acetyltransferase, long form protein)
- AT1G31910 (GHMP kinase family protein)
- HMG1 (hydroxy methylglutaryl CoA reductase 1)
- LTA3 (Dihydrolipoamide acetyltransferase, long form protein)
- AT3G54250 (GHMP kinase family protein)
- MAB1 (Transketolase family protein)
- LOI1 (Pentatricopeptide repeat (PPR) superfamily protein)
- LTA2 (2-oxoacid dehydrogenases acyltransferase family protein)
- EMB3003 (2-oxoacid dehydrogenases acyltransferase family protein)
- PDH-E1 ALPHA (pyruvate dehydrogenase E1 alpha)
- AT1G54220 (Dihydrolipoamide acetyltransferase, long form protein)
- LPD1 (lipoamide dehydrogenase 1)
- E1 ALPHA (pyruvate dehydrogenase complex E1 alpha subunit)
- MK (mevalonate kinase)
- AT2G34590 (Transketolase family protein)
- ACLA-2 (ATP-citrate lyase A-2)
- ACLB-1 (ATP-citrate lyase B-1)
- ACLA-1 (ATP-citrate lyase A-1)

Identifier: GO:0006084
Synonyms: acetyl coenzyme A metabolic process; acetyl coenzyme A metabolism; acetyl-CoA metabolism
Parent terms: is a acyl-CoA metabolic process
Child terms with annotated genes: acetyl-CoA biosynthetic process (18); isopentenyl diphosphate biosynthetic process, mevalonate pathway (7)
